HMGCS1
Homo sapiens, Harmonizome dataset Pathway Commons Protein-Protein Interactions

3-hydroxy-3-methylglutaryl-CoA synthase 1 (soluble).  (NCBI Entrez Gene Database, 3157)

Link: http://www.ncbi.nlm.nih.gov/gene/3157
Set type: interacting protein
Association: protein-protein associations from low-throughput or high-throughput protein-protein interaction data
Measurement: association by data aggregation

Genes (20):
- ACTG1 (actin gamma 1)
- ANXA5 (annexin A5)
- CDK1 (cyclin dependent kinase 1)
- CLN5 (CLN5 lysosomal BMP synthase)
- DARS1 (aspartyl-tRNA synthetase 1)
- DDX25 (DEAD-box helicase 25)
- IARS1 (isoleucyl-tRNA synthetase 1)
- IKBKE (inhibitor of nuclear factor kappa B kinase subunit epsilon)
- KARS1 (lysyl-tRNA synthetase 1)
- KRT32 (keratin 32)
- MAPK9 (mitogen-activated protein kinase 9)
- OSBP2 (oxysterol binding protein 2)
- PC (pyruvate carboxylase)
- PEG10 (paternally expressed 10)
- PFN2 (profilin 2)
- SPDL1 (spindle apparatus coiled-coil protein 1)
- SPG21 (SPG21 abhydrolase domain containing, maspardin)
- TGM1 (transglutaminase 1)
- TNFRSF21 (TNF receptor superfamily member 21)
- UBC (ubiquitin C)
